iModulon: sps iModulon
Species: Synechococcus elongatus PCC 7942
Database: iModulonDB, dataset elprecise300
Regulator: ccmR
Category: regulatory
Overlap with the known regulon: precision 50%, recall 67%
Method: independent component analysis of an RNA expression compendium
Expression variance explained: 0.27%

Member genes:
- Synpcc7942_0808
- Synpcc7942_0809
- Synpcc7942_1290
- Synpcc7942_1475
- Synpcc7942_1489
- Synpcc7942_1490
- Synpcc7942_1491
- Synpcc7942_B2617
